Organism: Homo sapiens
Source: DisGeNET, all sources
Class: Disease or Syndrome

Score 0.3 or more (1):
- CYP27A1 (cytochrome P450 family 27 subfamily A member 1)

Score below 0.1, mostly text-mined (39):
BGLAP, CYP2B6, IL2, IL6, SPG11, CFB, CTSK, CYP3A4, CYP27B1, HLA-A, HNF4A, HSD11B1, HSD11B2, IFNG, IL10, KRAS, LDLR, MTRR, SLC26A4, POU2F2, PTGDS, PTH, SLC6A3, SLC10A1, SLC22A2,
SPG7, TNF, TP53, UTRN, SSPN, MBD2, XPR1, NR1H4, INSL6, SIRT1, FTO, B4GALNT2, MIR98, OCLN

Disease: Xanthomatosis, Cerebrotendinous
UMLS: C0238052
